Disease: Boomerang dysplasia
Species: Xenopus tropicalis
Database: Alliance of Genome Resources disease annotations
Description: An osteochondrodysplasia that is characterized by severe dwarfism, dislocated joints, club feet, distinctive facies and dysplastic tubular bones with boomerang-like bowing, has material basis in heterozygous mutation in the FLNB gene on chromosome 3p14.
Identifier: DOID:0050680
Synonyms: boomerang-like skeletal dysplasia; dwarfism with short, bowed, rigid limbs and characteristic facies; Piepkorn dysplasia
Parent terms: is a osteochondrodysplasia; is a Facies; is a Dwarfism
Evidence codes: IEA electronic annotation

Associated genes (1):
- flnb (filamin B): implicated via orthology, IEA based on FLNB (Hsa)
